Gene set: abnormality of the posterior segment of the eye
Species: Homo sapiens
Database: Harmonizome dataset GWASdb SNP-Phenotype Associations
Description: The posterior segment comprises the anterior hyaloid membrane and all of the optical structures behind it: the vitreous humor, retina, choroid, and optic nerve. (Human Phenotype Ontology, HP_0004329)
Link: http://jjwanglab.org/gwasdb/gwasdb2/gwasdb2/go_trait/HP:0004329
Set type: phenotype
Association: gene-phenotype associations by manual GWAS curation
Measurement: genetic association by data aggregation from genome-wide association and other genetic association studies

Genes (778):
CFH, ARMS2, HLA-DRA, SKIC2, CFHR4, IL23R, HTRA1, CFB, NOTCH4, C3, STAT4, TSBP1, LPP, C2, HBB, TNXB, ATXN2, ATG16L1, BLTP1, KCNT2, CFHR1, RASIP1, PLEKHA1, EHMT2, OTUD3,
ITGAM, APOC1, HLA-DPA1, ERBB3, SYN3, BAG6, TAP2, MCCD1, CARINH, HLA-F-AS1, ZBTB41, RNF5, CFHR5, CLEC16A, NELFE, HLA-DMB, NAA25, OR51F1, CD58, NKX2-3, ETS1, HS6ST3, MIR9-2HG, CETP, WHR1,
SLIT3, KIAA0825, CTSH, HLA-DQA2, HLA-DQB2, IL13, HLA-DRB4, EVI5, TAGAP, ZGPAT, F13B, CSMD1, TRAF1, TNFRSF1A, ASPM, OPCML, OR51B5, TNFSF14, AHI1, CDKAL1, TNPO3, LACC1, BTNL2, PUS10, TNIP1,
COL8A1, HLA-DQA1, CACNA2D1, TNFAIP3, GSDMB, CEP43, MST1, MMEL1, MGAT5, ABO, RREB1, AGPAT1, CFHR3, BACH2, GLIS3, TBC1D4, ANKRD55, CD86, SIRPG, IL2RA, VAV2, HLA-DMA, CCR6, MSH5, CD69,
SLC16A8, IFIH1, RBFOX1, PRKD2, LOC100506023, TGFBR1, CYP24A1, CFHR2, CRB1, SLC24A3, METTL1, CDSN, KIF21B, MCUB, PSORS1C1, POU5F1, CTLA4, RAD51B, HDAC9, SP140, CBLB, SRSF2, STAT3, ATP2B4, SNTG1,
CTNND2, DAB1, TENM4, APBB1IP, PTPN2, TNFSF15, TCF19, CDH13, SLC30A7, KIF1B, BANK1, BRD2, NCOA5, BTBD16, SPRED2, PPT2, GRM7, ZMIZ1, TLL1, STAT2, PRKN, LOC100506459, CTNNA2, PLXNA4, ITLN1,
JAZF1, PSORS1C2, RYR2, HORMAD2, ARHGAP22, AGAP2, ATXN2L, INAVA, ETV6, SBNO2, DHX16, ICOSLG, AGER, NCKAP5, TIMMDC1, CD247, MALT1, NXN, MCTP2, CD6, IGF2, PHRF1, ZNF767P, MAPK1, ADAMTS9-AS2,
DKKL1, SKAP2, ICOS, SYNPO, RNASEL, WDPCP, HLA-DPB1, WWOX, PXK, PLEK, PVT1, ARHGAP31, CD40, MPV17L2, MERTK, CD226, CLECL1, SPATA2, PTPRT, ZBTB20, DSCAML1, AKAP12, C6orf15, LARGE1, ADAD1,
UBASH3A, IL7R, CIMAP1B, BATF, SLC15A2, COL10A1, B3GLCT, REST, EGFL8, PAK5, CTNNA3, LRRK1, MLANA, ZFP90, LOC100506047, SLC44A4, IL17REL, MACIR, FAM107A, NPAS3, HLA-F, PLA2G12A, TOMM40, RPS6KB1, KCNMA1,
LOC339529, SOX5, CERS2, ZBTB46, MANBA, IL12RB2, PRRC2A, ABCA1, HSPA1L, EPS15L1, HCG22, PRKRA, UCHL3, MYSM1, HACE1, PLXDC2, SPEF2, LOC100294145, LMO7, SAE1, GPR152, MAP2, AK5, SUMF1, SNHG28,
MYNN, MPHOSPH9, TMEM39A, ADD3, POMGNT2, CLSTN2, SCN2B, TNFRSF11A, SYK, FLT1, ARHGEF10, GRB10, ZNF433, NECTIN2, GPC5, PVR, ZNF804A, TNFRSF10A, LOC284395, SCN4A, TRIM31, TMEM132D, WRN, CYP27C1, LY6G6F,
KANK1, MUCL3, PTGES3, NDFIP1, PDZRN4, LEKR1, LINC01551, SS18, ASAP1, DNAJB11, AIG1, ARHGAP42, VEPH1, CNKSR2, RAPGEF5, INSR, RELN, FCRL3, RPL5, SGF29, NRXN1, CTIF, NUPR1, FBXO15, ANKRD45,
MOG, GRK5, ALPK2, OSCP1, C1GALT1, CHST12, TYR, EGFL6, PLCL2, NLRP11, TRIM2, CARMIL1, COMMD6, SGCZ, BTBD2, NTMT1, TIAM1, SNHG32, YY1AP1, DAZAP1, ADCYAP1R1, TVP23B, EPB41L4A, CAP2, CYP7B1,
CAPN7, TOGARAM2, PCSK5, LDB2, OBSCN, SET, MSN, AXDND1, MET, YWHAG, KLHL22, DDC, METTL16, TG, RIMS3, FRAT2, CEMIP, LINC02389, ELP2, NFIB, ZNRF1, NR1I2, FILIP1L, KPNB1, IL12A,
CREB5, OR51E2, GPR75-ASB3, PCSK2, OSBPL6, LOC728755, KAZN, POPDC3, VTI1A, SAMD12, CLIC5, POU2F3, MALRD1, FHIT, SKA1, DOK5, SULT1A2, GLI3, DDX39B, PRKAG3, MAST2, NUDT8, HSDL1, IMMP2L, MSRB3,
AKAP11, SPAG16, DIS3L2, NRXN3, CDH18, PCDH7, SNORD48, DYSF, DIPK1A, MTHFD1L, KRT74, ELMO1, CACNA1C, ERBB4, PHACTR2, TRIM10, TOMM34, SDCBP2, GJA8, SLC27A2, CNNM1, FSTL5, MYO16, ARL15, MTA1,
INHBC, SCGB2A2, SLC9C2, USP5, PLEKHA6, GNB3, SLC24A5, AIP, DARS2, MAP3K19, CHCT1, KLHL20, NAPEPLD, CLDN14, ROBO1, RNF213, SAPCD1, LINC00477, USH2A, PARD3B, NAA30, FAM53B, TNKS, ADAMTS17, SMAD3,
MARCHF1, CAMK2D, EFNA5, CNTNAP4, LHFPL6, GRAMD1B, MFSD11, PTGES, CNDP2, TPI1, DGKQ, DPPA2, NDST3, PKIA, HEMK1, RBMS3, ADCY2, ASTN2, MAML3, CCHCR1, CYFIP1, GATC, NKAIN2, UNC13C, ALDH1A2,
ABCA4, EVA1A, HSD17B2, CD300A, IFNGR1, TRMT13, ZNF423, CIAPIN1, DTHD1, LIPC, ANTXR1, SLC38A7, NSD1, CASK, COL27A1, PAX9, DPP10, HDAC4, LRRC23, STON2, MAML2, DCC, NPHS2, MTUS1, DENND1A,
ERG, TGFBR3, LRRC4C, ANKRD26P3, PPP2R2C, PPM1H, GRIK1, NRG1, GALNT17, TSNARE1, SVIL, FRMD4B, SLC35A3, STX8, E2F5, PDE4B, MAGEB10, TBX10, KCNK17, TNP2, NEDD4L, TRAPPC9, TNS1, ST6GALNAC3, MEIS1,
MTMR10, LOC388210, CPVL, MUC22, HNMT, PTCHD1-AS, ANKRD16, CPE, PLCB1, PACRG, POLR2C, NPSR1, DAOA-AS1, SEZ6L, KSR2, TSHZ2, STAC, ARHGEF12, RNF125, CADM2, MUC21, CLUL1, AIF1, IGFBP7, GRID2,
KLF12, CRACD, YOD1, DNAI3, DNER, CEP135, CPNE4, COL5A1, LY6G5C, AGL, RRP1, AACS, RETREG1, PIK3R5, FSIP1, HNRNPUL1, RIN2, NKAIN3, BABAM2, C8B, SLC9A9, CNTN1, ARHGEF3, TRIM26, TNFRSF10A-DT,
ASB3, PADI1, MAP2K1, PBX1, APOM, DNAAF4, A2ML1, CAMK4, PLXNA2, OR13D1, NDST4, CNTN6, LINC00578, SERPINF2, ROBO2, POLR2B, OSBP2, TNFRSF13B, NCF4, IL6, EPHA6, SFSWAP, LOC158435, ZDHHC19, FMN1,
RPS6KA1, ARHGAP17, PPP3CA, VWA8, RPTOR, NALF1, DGKB, FXYD1, CHST11, EGFR, ZFP69, FAM177B, GABRG3, INPP4B, IL7, RAB3B, GART, TBCA, SLC25A37, EPHB1, HNRNPLL, LRRTM4, RRP1B, RMDN2, ZNF622,
ALK, LOC648987, NOD1, OR1Q1, SGSM2, PCDH9, LOC400682, ARMC9, CPAMD8, GFI1, KDM4C, AGBL1, TSPAN16, ASIC2, ZNF329, ABL1, IRAK2, SLC14A2, GRIK4, LTBP1, GIMAP1-GIMAP5, NOL10, HIVEP3, CENPM, PHLPP1,
NCAM2, CHODL, CAMK1D, RSPO2, LOC400927, GDNF, LINC01587, AOAH, KLHL29, FAM204A, PRAMEF12, NID1, NCOA1, C1QB, ITGA9, ATP6V0A4, SUSD3, DOCK2, PFKFB2, SORBS2, SYT17, RTF2, CADPS2, DCLK1, FBXO32,
DXO, USP8, HPGDS, ANP32CP, DIS3L, DNM3, JAKMIP1, COL19A1, TEX9, DHRS3, UNC5B, AKAP13, PTGER3, SH3BP5, ZBP1, LOC643770, WWC1, TCF7, ITGA8, TIMP3, DEPTOR, PRICKLE2, ICAM3, GFOD1, CEMIP2,
LIMCH1, MCC, NAV2, LOC100128714, RFC2, DPP8, PTPRM, COL26A1, TNIP2, KIAA1549L, RNF212, ACP3, PDE10A, PDZD2, GBE1, CDH11, ERC2, TDO2, FOCAD, PADI4, FXYD3, LAMP5, MYO19, TTYH2, ITPR1,
LOC349160, SLC6A5, TMEM201, PROM1, ZW10, RIMS1, TCP11, CAPN2, PTPRN2, MBTPS1, CFAP47, RYBP, HAPLN1, COL25A1, GRAMD2B, TSPEAR, USP28, ADAM12, TANC1, MAK, STK40, ABCA13, GRIA4, KALRN, MKKS,
SMARCA2, CNOT1, ALMS1, VIT, SULF1, KCNIP1, SPOCK1, TNR, FAM193A, TAFA1, DCDC2, ANKRD12, ETV1, PRELID2, TACC2, ITGAE, PAPPA2, LOC100288798, EDIL3, ADGRL3, ATXN1, MXD1, ENOX1, HDGFL3, DIAPH1,
CNTN5, ARL6IP5, ZNF516, RIN3, OTOGL, CYB5B, ALG6, SV2C, LOC440600, RNF181, KLRB1, MLX, VPS4B, AAK1, HLTF, SCN7A, DSCAM, PLA2G4C, NRG3, STK39, FAM171A1, QSER1, CCDC102B, KDM4B, AGPAT2,
KCNJ6, USP53, FER1L6-AS1
